Organism: Drosophila melanogaster
Source: Alliance of Genome Resources curated wild-type expression

Genes expressed here (229):
- abd-A: (embryonic stage 13, immunohistochemistry) PMID:1979297; (embryonic stage 14, immunohistochemistry) PMID:1979297; 1 more
- Alp1: (embryonic stage 17, RNA in situ) PMID:24928808; (embryonic stage 15, RNA in situ) PMID:24928808; 1 more
- Amph: (embryonic stage 15, immunohistochemistry) PMID:11748137
- Amy-p: (embryonic stage 12, RNA in situ) PMID:21963537; (embryonic stage 15, RNA in situ) PMID:21963537; 4 more
- apn: (embryonic stage 16, RNA in situ) PMID:21963537; (embryonic stage 16, RNA in situ) PMID:24928808; 7 more
- apt: (wandering third instar larval stage, in situ reporter)
- asrij: (embryonic stage 11, RNA in situ) PMID:12690451; (embryonic stage 10, RNA in situ) PMID:12690451
- AstA: (embryonic stage 12, RNA in situ) PMID:21963537; (embryonic stage 14, RNA in situ) PMID:21963537; 4 more
- ATP7: (embryonic stage, immunohistochemistry) PMID:16251357
- babos: (embryonic stage 11, RNA in situ) PMID:21963537; (embryonic stage 10, RNA in situ) PMID:21963537
- bark: (embryonic stage 13, RNA in situ) PMID:25982676; (embryonic stage 14, immunohistochemistry) PMID:25982676; 4 more
- bdg: (wandering third instar larval stage, in situ reporter)
- Best2: (embryonic stage 15, RNA in situ) PMID:21963537; (embryonic stage 16, RNA in situ) PMID:21963537; 4 more
- bet: (wandering third instar larval stage, in situ reporter)
- beta-Spec (beta Spectrin): (embryonic stage 16, immunohistochemistry) PMID:7925008; (embryonic stage, RNA in situ) PMID:7925008
- Blimp-1 (Blimp-1): (embryonic stage 13, RNA in situ) PMID:20093179
- btl: (embryonic stage, in situ reporter) PMID:2558049; (embryonic stage, protein expression) PMID:1849109
- Calr: (embryonic stage 15, RNA in situ) PMID:14508319
- Ccp84Ag: (embryonic stage 13, RNA in situ) PMID:21963537; (embryonic stage 16, RNA in situ) PMID:21963537; 4 more
- Cda4: (embryonic stage 11, RNA in situ) PMID:21963537; (embryonic stage 10, RNA in situ) PMID:21963537
- CG11069: (embryonic stage 10, RNA in situ) PMID:21963537; (embryonic stage 11, RNA in situ) PMID:21963537
- CG11686: (embryonic stage 16, RNA in situ) PMID:21963537; (embryonic stage 13, RNA in situ) PMID:21963537; 4 more
- CG12206: (embryonic stage 12, RNA in situ) PMID:21963537; (embryonic stage 14, RNA in situ) PMID:21963537; 4 more
- CG12581: (embryonic stage 10, RNA in situ) PMID:21963537; (embryonic stage 11, RNA in situ) PMID:21963537
- CG12723: (dorsal closure stage, RNA in situ) PMID:21963537; (embryonic stage 13, RNA in situ) PMID:21963537; 4 more
- CG1299: (embryonic stage 12, RNA in situ) PMID:21963537; (dorsal closure stage, RNA in situ) PMID:21963537; 4 more
- CG13049: (embryonic stage 15, RNA in situ) PMID:21963537; (embryonic stage 14, RNA in situ) PMID:21963537; 4 more
- CG13196: (embryonic stage 12, RNA in situ) PMID:21963537; (embryonic stage 14, RNA in situ) PMID:21963537; 4 more
- CG13676: (embryonic stage 16, RNA in situ) PMID:21963537; (embryonic stage 15, RNA in situ) PMID:21963537; 4 more
- CG14356: (embryonic stage 16, RNA in situ) PMID:21963537; (embryonic stage 15, RNA in situ) PMID:21963537; 4 more
- CG1440: (embryonic stage 16, RNA in situ) PMID:21963537; (embryonic stage 12, RNA in situ) PMID:21963537; 4 more
- CG14636: (embryonic stage 16, RNA in situ) PMID:21963537; (embryonic stage 12, RNA in situ) PMID:21963537; 4 more
- CG14866: (embryonic stage 15, RNA in situ) PMID:21963537; (embryonic stage 12, RNA in situ) PMID:21963537; 4 more
- CG16786: (embryonic stage 12, RNA in situ) PMID:21963537; (embryonic stage 16, RNA in situ) PMID:21963537; 4 more
- CG17121: (embryonic stage 14, RNA in situ) PMID:21963537; (embryonic stage 13, RNA in situ) PMID:21963537; 4 more
- CG18507: (embryonic stage 10, RNA in situ) PMID:21963537; (embryonic stage 11, RNA in situ) PMID:21963537
- CG18549: (embryonic stage 11, RNA in situ) PMID:21963537
- CG2663: (embryonic stage 15, RNA in situ) PMID:21963537; (embryonic stage 16, RNA in situ) PMID:21963537; 4 more
- CG30015: (wandering third instar larval stage, in situ reporter)
- CG32276: (embryonic stage 11, RNA in situ) PMID:21963537; (embryonic stage 10, RNA in situ) PMID:21963537
- CG32473: (embryonic stage 16, RNA in situ) PMID:21963537; (embryonic stage 12, RNA in situ) PMID:21963537; 4 more
- CG3777: (embryonic stage 11, RNA in situ) PMID:21963537
- CG4115: (embryonic stage 10, RNA in situ) PMID:21963537; (embryonic stage 11, RNA in situ) PMID:21963537
- CG42749: (embryonic stage 16, RNA in situ) PMID:21963537; (embryonic stage 12, RNA in situ) PMID:21963537; 4 more
- CG4324: (embryonic stage 15, RNA in situ) PMID:21963537; (embryonic stage 14, RNA in situ) PMID:21963537; 4 more
- CG45065: (embryonic stage 14, RNA in situ) PMID:21963537; (embryonic stage 13, RNA in situ) PMID:21963537; 4 more
- CG4914: (embryonic stage 14, RNA in situ) PMID:21963537; (embryonic stage 15, RNA in situ) PMID:21963537; 4 more
- CG6055: (embryonic stage 12, RNA in situ) PMID:21963537; (embryonic stage 15, RNA in situ) PMID:21963537; 4 more
- CG6847: (embryonic stage 12, RNA in situ) PMID:21963537; (dorsal closure stage, RNA in situ) PMID:21963537; 5 more
- CG8312: (embryonic stage 10, RNA in situ) PMID:21963537; (embryonic stage 11, RNA in situ) PMID:21963537
- CG8420 (uncharacterized protein): (third instar larval stage, RT-PCR) PMID:28257485
- CG9503: (embryonic stage 14, RNA in situ) PMID:21963537; (dorsal closure stage, RNA in situ) PMID:21963537; 4 more
- cold (coiled): (embryonic stage 13, in situ reporter) PMID:21423573; (embryonic stage 13, RNA in situ) PMID:21423573
- cora: (third instar larval stage, immunohistochemistry) PMID:24951879; (embryonic stage 14, immunohistochemistry) PMID:8162854; 4 more
- corto: (wandering third instar larval stage, in situ reporter)
- cpo: (third instar larval stage, in situ reporter)
- Cpr51A: (embryonic stage 15, RNA in situ) PMID:21963537; (embryonic stage 13, RNA in situ) PMID:21963537; 4 more
- Cpr64Ad: (embryonic stage 16, RNA in situ) PMID:21963537; (embryonic stage 14, RNA in situ) PMID:21963537; 4 more
- crb: (third instar larval stage, in situ reporter) PMID:24408434; (embryonic stage 16, immunohistochemistry); 1 more
- CrebA: (embryonic stage 11, RNA in situ) PMID:21963537; (third instar larval stage, transcript expression) PMID:1532159; 4 more
- crok (crooked): (embryonic stage 11, RNA in situ) PMID:21963537; (embryonic stage 10, RNA in situ) PMID:21963537
- crp: (wandering third instar larval stage, in situ reporter); (third instar larval stage, RNA in situ) PMID:25888431; 1 more
- Cyp12b2: (embryonic stage 13, RNA in situ) PMID:19289821; (embryonic stage 15, RNA in situ) PMID:19289821; 2 more
- Cyp18a1: (embryonic stage 13, RNA in situ) PMID:21963537; (embryonic stage 14, RNA in situ) PMID:21963537; 4 more
- Cyp28a5: (embryonic stage 14, RNA in situ) PMID:19289821; (embryonic stage 12, RNA in situ) PMID:19289821; 4 more
- Cyp28d1: (embryonic stage 16, RNA in situ) PMID:19289821; (embryonic stage 15, RNA in situ) PMID:19289821; 2 more
- Cyp301a1 (Cytochrome P450 301a1): (embryonic stage 14, RNA in situ) PMID:21963537; (embryonic stage 15, RNA in situ) PMID:21963537; 4 more
- Cyp303a1: (embryonic stage 15, RNA in situ) PMID:19289821; (embryonic stage 16, RNA in situ) PMID:19289821; 2 more
- Cyp310a1: (embryonic stage 10, RNA in situ) PMID:19289821; (embryonic stage 11, RNA in situ) PMID:19289821; 8 more
- Cyp313b1: (embryonic stage 13, RNA in situ) PMID:21963537; (embryonic stage 13, RNA in situ) PMID:19289821; 11 more
- Cyp4ae1: (embryonic stage 15, RNA in situ) PMID:19289821; (embryonic stage 13, RNA in situ) PMID:19289821; 2 more
- Cyp4c3: (embryonic stage 15, RNA in situ) PMID:19289821; (embryonic stage 16, RNA in situ) PMID:19289821; 2 more
- Cyp4e3: (embryonic stage 14, RNA in situ) PMID:19289821; (embryonic stage 15, RNA in situ) PMID:19289821; 3 more
- Cyp6d2: (embryonic stage 16, RNA in situ) PMID:19289821; (embryonic stage 13, RNA in situ) PMID:19289821; 3 more
- cysu: (dorsal closure stage, RNA in situ) PMID:21963537; (embryonic stage 14, RNA in situ) PMID:21963537; 4 more
- Ddc: (larval stage, in situ reporter) PMID:9343437
- Delta: (wandering third instar larval stage, in situ reporter)
- dia: (embryonic stage 14, RNA in situ) PMID:19531358; (embryonic stage 16, RNA in situ) PMID:19531358; 6 more
- dlt: (embryonic stage, immunohistochemistry) PMID:10102271
- dmGlut: (wandering third instar larval stage, in situ reporter)
- dnd (dead end): (embryonic stage 14, RNA in situ) PMID:21963537; (embryonic stage 12, RNA in situ) PMID:21963537; 4 more
- Dp: (embryonic stage 10, RNA in situ) PMID:21963537; (embryonic stage 11, RNA in situ) PMID:21963537
- dpy: (embryonic stage 16, RNA in situ) PMID:18725942; (embryonic stage 13, RNA in situ) PMID:18725942; 6 more
- drd: (embryonic stage, immunohistochemistry) PMID:22010830
- e: (embryonic stage 15, immunohistochemistry) PMID:19715698; (embryonic stage 14, immunohistochemistry) PMID:19715698
- E(spl)m2-BFM: (embryonic stage 16, RNA in situ) PMID:21963537; (embryonic stage 14, RNA in situ) PMID:21963537; 4 more
- EcR: (prepupal stage, protein expression) PMID:8324824
- ect: (embryonic stage 16, RNA in situ) PMID:29309404
- ed: (late extended germ band stage, immunohistochemistry) PMID:20730906; (dorsal closure stage, immunohistochemistry) PMID:20730906; 8 more
- eff: (wandering third instar larval stage, in situ reporter)
- Eh: (second instar larval stage, RT-PCR) PMID:32408174; (first instar larval stage, RT-PCR) PMID:32408174
- Eip75B: (embryonic stage 15, RNA in situ) PMID:20093179
- emc: (wandering third instar larval stage, in situ reporter)
- emp: (embryonic stage 15, RNA in situ) PMID:21963537; (embryonic stage 14, RNA in situ) PMID:21963537; 4 more
- Ero1L: (embryonic stage 10, RNA in situ) PMID:21963537; (embryonic stage 11, RNA in situ) PMID:21963537
- esg: (embryonic stage 14, RNA in situ) PMID:8375329
- Est17: (embryonic stage 12, RNA in situ) PMID:21963537; (embryonic stage 13, RNA in situ) PMID:21963537; 4 more
- exp: (embryonic stage 16, immunohistochemistry) PMID:24973580; (embryonic stage 13, RNA in situ) PMID:24973580; 12 more
- flz: (embryonic stage 16, RNA in situ) PMID:29309404; (embryonic stage 15, RNA in situ) PMID:29309404
- ft: (embryonic stage 10, RNA in situ) PMID:21963537; (embryonic stage 11, RNA in situ) PMID:21963537
- Fur1: (embryonic stage, RNA in situ) PMID:8491178
- Gasp: (embryonic stage 13, RNA in situ) PMID:23826295; (embryonic stage 13, RNA in situ) PMID:21963537; 17 more
- Gli: (larval stage, immunohistochemistry) PMID:7539719; (embryonic stage 14, immunohistochemistry) PMID:7539719; 1 more
- glob1: (embryonic stage 15, RNA in situ) PMID:12048208; (embryonic stage 16, RNA in situ) PMID:12048208; 1 more
- Gmap (Golgi microtubule-associated protein): (embryonic stage 16, RNA in situ) PMID:16904228
- grh (grainy head): (larval stage, in situ reporter) PMID:9343437; (larval stage, immunohistochemistry) PMID:9343437
- Gyc76C (Guanylyl cyclase at 76C): (embryonic stage 15, RNA in situ) PMID:23213443; (embryonic stage 13, RNA in situ) PMID:23213443; 2 more
- heph: (embryonic stage 10, RNA in situ) PMID:21963537; (embryonic stage 11, RNA in situ) PMID:21963537
- hng3 (hinge3): (wandering third instar larval stage, in situ reporter)
- Hr3 (Hormone receptor 3): (prepupal stage P1, immunohistochemistry) PMID:9165123; (prepupal stage P2, immunohistochemistry) PMID:9165123; 1 more
- Hsdl2: (embryonic stage 15, RNA in situ) PMID:21963537; (dorsal closure stage, RNA in situ) PMID:21963537; 4 more
- ich: (embryonic stage 14, in situ reporter) PMID:29309404; (embryonic stage 16, in situ reporter) PMID:29309404; 1 more
- Ilp2: (third instar larval stage, in situ reporter) PMID:30266830
- ImpE1: (embryonic stage 16, RNA in situ) PMID:21963537; (embryonic stage 12, RNA in situ) PMID:21963537; 4 more
- insc: (embryonic stage 17, in situ reporter) PMID:8626022; (embryonic stage 16, in situ reporter) PMID:8626022; 7 more
- jbug: (embryonic stage 11, RNA in situ) PMID:21963537; (embryonic stage 10, RNA in situ) PMID:21963537
- Jhbp2 (Juvenile hormone binding protein 2): (embryonic stage 14, RNA in situ) PMID:21963537; (dorsal closure stage, RNA in situ) PMID:21963537; 4 more
- jing: (embryonic stage 14, in situ reporter) PMID:21061019
- ken: (wandering third instar larval stage, in situ reporter)
- kkv: (embryonic stage 11, RNA in situ) PMID:21963537; (embryonic stage 10, RNA in situ) PMID:21963537
- knk: (embryonic stage 15, RNA in situ) PMID:21963537; (embryonic stage 12, RNA in situ) PMID:21963537; 4 more
- krz (kurtz): (embryonic stage 17, northern) PMID:10880488
- kune: (embryonic stage 15, immunohistochemistry) PMID:20407131; (embryonic stage 16, immunohistochemistry) PMID:20407131; 2 more
- l(2)00064: (wandering third instar larval stage, in situ reporter)
- l(2)00297: (wandering third instar larval stage, in situ reporter)
- l(3)B9-3-53: (embryonic stage 15, in situ reporter) PMID:28305845; (embryonic stage 13, in situ reporter) PMID:28305845; 3 more
- l(3)mbn: (larval stage, northern) PMID:8174791
- LanA: (embryonic stage 14, immunohistochemistry) PMID:17223100
- Lar: (embryonic stage, immunohistochemistry) PMID:1657402
- Lectin-galC1: (larval stage, RT-PCR) PMID:16475980
- Lgr3: (wandering third instar larval stage, RT-PCR) PMID:25064813
- Lgr4: (wandering third instar larval stage, RT-PCR) PMID:25064813
- link: (embryonic stage 12, RNA in situ) PMID:22537497
- Lmpt: (dorsal closure stage, RNA in situ) PMID:21963537; (embryonic stage 14, RNA in situ) PMID:21963537; 4 more
- loco: (embryonic stage 12, RNA in situ) PMID:21963537; (embryonic stage 13, RNA in situ) PMID:21963537; 4 more
- lqf: (wandering third instar larval stage, immunohistochemistry) PMID:18796008
- Mab66B2: (embryonic stage 15, protein expression) PMID:1431850; (embryonic stage 16, protein expression) PMID:1431850
- Mcr: (embryonic stage 13, RNA in situ) PMID:24496626; (embryonic stage 12, RNA in situ) PMID:24496626; 6 more
- Meltrin: (embryonic stage 14, RNA in situ) PMID:20705134
- mfas: (embryonic stage 11, RNA in situ) PMID:21963537; (embryonic stage 10, RNA in situ) PMID:21963537
- MFS3: (embryonic stage 10, RNA in situ) PMID:21963537; (embryonic stage 11, RNA in situ) PMID:21963537
- Mipp1: (embryonic stage 11, RNA in situ) PMID:21963537
- mld: (embryonic stage 11, RNA in situ) PMID:21963537; (embryonic stage 10, RNA in situ) PMID:21963537
- Muc18B (Mucin 18B): (third instar larval stage, RT-PCR) PMID:18725942
- Muc26B: (third instar larval stage, RT-PCR) PMID:18725942
- Muc91C: (embryonic stage 15, RNA in situ) PMID:18725942; (embryonic stage 16, RNA in situ) PMID:18725942; 1 more
- Mur18B: (embryonic stage 17, RNA in situ) PMID:18725942; (embryonic stage 13, RNA in situ) PMID:18725942; 3 more
- Nach: (larval stage, in situ reporter) PMID:12571352
- Nak: (wandering third instar larval stage, in situ reporter)
- noc: (embryonic stage 10, RNA in situ) PMID:21963537; (embryonic stage 11, RNA in situ) PMID:21963537
- Np: (embryonic stage 13, in situ reporter) PMID:30601807; (embryonic stage 14, RNA in situ) PMID:30601807; 12 more
- Npc2b: (embryonic stage 14, RNA in situ) PMID:21963537; (embryonic stage 16, RNA in situ) PMID:21963537; 5 more
- Nrg: (embryonic stage 15, immunohistochemistry) PMID:2805067; (embryonic stage 16, immunohistochemistry) PMID:2805067; 1 more
- nw: (embryonic stage 10, RNA in situ) PMID:21963537; (embryonic stage 11, RNA in situ) PMID:21963537
- obst-A: (dorsal closure stage, RNA in situ) PMID:21963537; (embryonic stage 13, RNA in situ) PMID:23826295; 9 more
- Oct-TyrR: (third instar larval stage, RT-PCR) PMID:25743690
- Octbeta2R: (third instar larval stage, RT-PCR) PMID:25743690
- ogre: (embryonic stage 10, RNA in situ) PMID:21963537; (embryonic stage 11, RNA in situ) PMID:21963537
- Osi15: (embryonic stage 15, RNA in situ) PMID:21963537; (embryonic stage 14, RNA in situ) PMID:21963537; 4 more
- Osi18: (embryonic stage 16, RNA in situ) PMID:21963537; (dorsal closure stage, RNA in situ) PMID:21963537; 4 more
- Osi20: (dorsal closure stage, RNA in situ) PMID:21963537; (embryonic stage 12, RNA in situ) PMID:21963537; 4 more
- Osi9: (embryonic stage 14, RNA in situ) PMID:21963537; (embryonic stage 15, RNA in situ) PMID:21963537; 4 more
- pasi1: (embryonic stage 16, RNA in situ) PMID:26329602; (embryonic stage 15, RNA in situ) PMID:26329602; 1 more
- pasi2: (embryonic stage 15, RNA in situ) PMID:26329602; (embryonic stage 14, RNA in situ) PMID:26329602; 1 more
- path: (embryonic stage 12, RNA in situ) PMID:21963537; (dorsal closure stage, RNA in situ) PMID:21963537; 4 more
- per: (larval stage, in situ reporter) PMID:10842219
- Pgant9: (wandering third instar larval stage, RT-PCR) PMID:30158631
- PGRP-LA: (larval stage, RT-PCR) PMID:23922788
- PGRP-LF: (larval stage, immunohistochemistry) PMID:18474356
- Piezo: (third instar larval stage, in situ reporter) PMID:22343891
- Pka-C1: (wandering third instar larval stage, in situ reporter)
- plx (pollux): (embryonic stage 17, immunohistochemistry) PMID:8654926; (embryonic stage 15, RNA in situ) PMID:8654926; 5 more
- ppk11: (larval stage, in situ reporter) PMID:12571352
- prd (paired): (embryonic stage 12, in situ reporter) PMID:17959166
- Psa: (embryonic stage 17, RNA in situ) PMID:11819115; (embryonic stage 16, RNA in situ) PMID:11819115
- Ptp10D: (embryonic stage, immunohistochemistry) PMID:1657402; (embryonic stage 15, immunohistochemistry) PMID:19675131
- Ptp4E: (embryonic stage 12, RNA in situ) PMID:21963537; (embryonic stage 14, RNA in situ) PMID:21963537; 4 more
- Ptp99A (Protein tyrosine phosphatase 99A): (embryonic stage, immunohistochemistry) PMID:1657402
- Pura: (embryonic stage 11, RNA in situ) PMID:21963537
- Pvf1: (embryonic stage, RNA in situ) PMID:16651377
- pyd: (embryonic stage 10, RNA in situ) PMID:21963537; (embryonic stage 11, RNA in situ) PMID:21963537
- Rab11: (embryonic stage 16, immunohistochemistry)
- Rab23: (embryonic stage 11, RNA in situ) PMID:21963537; (embryonic stage 10, RNA in situ) PMID:21963537
- Rab7: (embryonic stage 16, immunohistochemistry)
- Rab9: (embryonic stage 15, RNA in situ); (embryonic stage 16, RNA in situ); 1 more
- rau: (embryonic stage 11, RNA in situ) PMID:21963537; (embryonic stage 10, RNA in situ) PMID:21963537
- Rbfox1: (larval stage, immunohistochemistry) PMID:20226779; (larval stage, in situ reporter) PMID:20226779
- rdo: (embryonic stage 16, RNA in situ) PMID:21963537; (embryonic stage 13, RNA in situ) PMID:21963537; 5 more
- Rho1: (embryonic stage 16, immunohistochemistry) PMID:19531358; (embryonic stage 15, immunohistochemistry) PMID:19531358; 1 more
- RhoGEF2: (embryonic stage 16, immunohistochemistry) PMID:19531358; (embryonic stage 17, immunohistochemistry) PMID:19531358; 1 more
- RhoGEF64C: (embryonic stage 15, immunohistochemistry) PMID:19531358; (embryonic stage 17, immunohistochemistry) PMID:19531358; 1 more
- RpS12 (Ribosomal protein S12): (embryonic stage 13, RNA in situ) PMID:21963537; (embryonic stage 12, RNA in situ) PMID:21963537; 4 more
- rt: (embryonic stage 15, RNA in situ) PMID:16219785
- rtv: (embryonic stage 17, RNA in situ) PMID:15844167; (embryonic stage 16, RNA in situ) PMID:15844167
- sala: (embryonic stage 10, RNA in situ) PMID:21963537; (embryonic stage 11, RNA in situ) PMID:21963537
- sano: (embryonic stage, RNA in situ) PMID:19956736; (embryonic stage, in situ reporter) PMID:19956736; 2 more
- Sap130: (wandering third instar larval stage, in situ reporter)
- Ser: (embryonic stage 15, in situ reporter) PMID:9716725; (embryonic stage 15, immunohistochemistry) PMID:9716725
- serp: (embryonic stage 15, RNA in situ) PMID:21963537; (embryonic stage 15, RNA in situ) PMID:24928808; 6 more
- shg (shotgun): (wandering third instar larval stage, in situ reporter)
- side-III: (embryonic stage 14, RNA in situ) PMID:28829740
- smash: (embryonic stage 13, immunohistochemistry) PMID:29358210
- snu: (dorsal closure stage, RNA in situ) PMID:21963537; (embryonic stage 14, RNA in situ) PMID:21963537; 4 more
- Socs36E: (embryonic stage 14, RNA in situ) PMID:15488148; (embryonic stage 16, RNA in situ) PMID:15488148; 2 more
- Socs44A: (embryonic stage 16, RNA in situ) PMID:15488148; (embryonic stage 17, RNA in situ) PMID:15488148
- Sos: (embryonic stage 16, immunohistochemistry) PMID:17114045
- Spn77Ba: (larval stage, in situ reporter) PMID:18854145
- spz6: (embryonic stage 16, RNA in situ) PMID:11536362
- sqz (squeeze): (wandering third instar larval stage, in situ reporter)
- SrpRalpha: (embryonic stage 10, RNA in situ) PMID:21963537; (embryonic stage 11, RNA in situ) PMID:21963537
- stac (staccato): (embryonic stage 17, in situ reporter) PMID:27323327; (embryonic stage 16, in situ reporter) PMID:27323327
- stich1: (embryonic stage 15, RNA in situ) PMID:11102367
- sty: (wandering third instar larval stage, in situ reporter)
- tgo: (embryonic stage 10, RNA in situ) PMID:21963537; (embryonic stage 16, immunohistochemistry) PMID:21213301; 1 more
- tim: (larval stage, in situ reporter) PMID:10842219
- tkv (thickveins): (embryonic stage 10, RNA in situ) PMID:21963537; (embryonic stage 11, RNA in situ) PMID:21963537
- tnc: (embryonic stage 17, RNA in situ) PMID:18725942; (embryonic stage 16, RNA in situ) PMID:22876194; 7 more
- trh: (embryonic stage 13, in situ reporter) PMID:11278892; (embryonic stage 12, RNA in situ) PMID:8557189; 15 more
- trx: (wandering third instar larval stage, in situ reporter)
- Tsf2: (embryonic stage 11, RNA in situ) PMID:21963537; (embryonic stage 10, RNA in situ) PMID:21963537
- tw: (embryonic stage 14, RNA in situ) PMID:16219785
- TyrRII: (third instar larval stage, RT-PCR) PMID:25743690
- uif: (embryonic stage 16, immunohistochemistry); (larval stage, immunohistochemistry) PMID:19818339; 1 more
- Vajk4: (embryonic stage 14, RNA in situ) PMID:21963537; (embryonic stage 15, RNA in situ) PMID:21963537; 4 more
- vari: (embryonic stage 10, RNA in situ) PMID:21963537; (embryonic stage 14, immunohistochemistry) PMID:18847477; 8 more
- vri: (embryonic stage 12, immunohistochemistry) PMID:20507356; (embryonic stage 14, immunohistochemistry) PMID:20507356; 2 more
- vvl: (larval stage, immunohistochemistry) PMID:20457811
- Xbp1: (embryonic stage 10, RNA in situ) PMID:21963537; (embryonic stage 11, RNA in situ) PMID:21963537
- zld: (embryonic stage 12, immunohistochemistry) PMID:22537497

Further genes annotated to more specific terms (110):
Abd-B AdamTS-A aft Alp9 anon-47Aa aop BicD bnl boly CG10936 CG11370 CG11786 CG11905 CG12009 CG13627 CG15529 CG16798 CG16820 CG16959 CG31145 CG31344 CG31523 CG32548 CG3376 CG42673
CG43366 CG45064 CG46385 CG4702 CG5397 CG5618 CG6118 CG7997 CG8568 CG9812 conv Cpr66D ct Cul5 dpp dsx-c73A dysf elB GILT1 Gnpnat grass heca hiro Hmgs Inx2
kni knrl Lac LamC Lip1 Mad mas mey mmy Moe Mvd Nagk ND-ACP Nep1 NT1 obst-B Octbeta1R Osi19 peb Pgant1 Pgant2 Pgant35A ppk10 ppk12 ppk13
ppk14 ppk19 ppk28 ppk7 reb Reg-5 RnrS salm salr sas scb side-VII sn SP1029 Spn100A Spn88Ea Src42A ssp6 St4 stan tal-1A tal-2A tal-3A tal-AA tpr
Treh Ugt50B3 unpg Vhl wdp Wdr62 wgn wrm1 wrm2 zfh2

Structure: embryonic/larval tracheal section
Section of the larval tracheal system from its maturation in late embryonic stages, to its degeneration/transformation during metamorphosis.
Identifier: FBbt:00000211
Parent terms: is a tracheal section; part of larval tracheal system
Child terms with annotated genes: embryonic/larval tracheal dorsal trunk (137); embryonic/larval tracheal lateral trunk (10); embryonic/larval tracheal transverse connective (18); embryonic/larval dorsal tracheal branch (48); embryonic/larval dorsal tracheal anastomosis (1); embryonic/larval visceral tracheal branch (60); embryonic/larval spiracular tracheal branch (7); embryonic/larval ganglionic tracheal branch (7); embryonic/larval ventral tracheal anastomosis (2); larval tracheal branch of Tr1 (2); larval tracheal branch of Tr10 (1)
